# autosomal recessive intellectual developmental disorder

Organism: Xenopus laevis
Source: Alliance of Genome Resources disease annotations
Evidence codes: IEA electronic annotation

A intellectual disability characterized by an autosomal recessive inheritance pattern.

Associated genes (13):
- casp2.S (caspase 2 S homeolog): implicated via orthology, IEA based on CASP2 (Hsa)
- dhx9.S (DEAH-box helicase 9 S homeolog): implicated via orthology, IEA based on DHX9 (Hsa)
- wdr11.L (WD repeat domain 11 L homeolog): implicated via orthology, IEA based on WDR11 (Hsa)
- pus3.L (pseudouridine synthase 3 L homeolog): implicated via orthology, IEA based on PUS3 (Hsa)
- casp2.L (caspase 2 L homeolog): implicated via orthology, IEA based on CASP2 (Hsa)
- tpr.L (translocated promoter region, nuclear basket protein L homeolog): implicated via orthology, IEA based on TPR (Hsa)
- dhx9.L (DEAH-box helicase 9 L homeolog): implicated via orthology, IEA based on DHX9 (Hsa)
- sgsm3.L (small G protein signaling modulator 3 L homeolog): implicated via orthology, IEA based on SGSM3 (Hsa)
- sgsm3.S (small G protein signaling modulator 3 S homeolog): implicated via orthology, IEA based on SGSM3 (Hsa)
- tpr.S (translocated promoter region, nuclear basket protein S homeolog): implicated via orthology, IEA based on TPR (Hsa)
- pgap1.L (post-GPI attachment to proteins 1 L homeolog): implicated via orthology, IEA based on PGAP1 (Hsa)
- pigg.S (phosphatidylinositol glycan anchor biosynthesis class G S homeolog): implicated via orthology, IEA based on PIGG (Hsa)
- pigg.L (phosphatidylinositol glycan anchor biosynthesis class G L homeolog): implicated via orthology, IEA based on PIGG (Hsa)

Further genes annotated to more specific terms (157):
alkbh8.S, ank3.L, ank3.S, apc2.L, apc2.S, atp9a.L, atp9a.S, cacna2d2.L, cacna2d2.S, camk2a.S, cc2d1a.L, cdk10.L, cep104.L, cep104.S, crbn.L, crbn.S, edc3.L, edc3.S, eef1d.L, eef1d.S, eefsec.S, eif3f.L, eif3f.S, eipr1.L, eipr1.S,
elfn1.L, elfn1.S, elp2.S, epg5.L, fam177a1.L, fam177a1.S, fbxo31.L, fbxo31.S, ferry3.L, flvcr1.L, flvcr1.S, fmn2.L, fsd1l.L, fsd1l.S, gemin4.L, gemin5.L, gon4l.L, gon4l.S, gpt2.L, gpt2.S, gria1.L, gria1.S, grik2.L, grik2.S, grin1.L,
grin1.S, gtf3c3.S, herc2.L, herc2.S, hnmt.L, hnmt.S, impa1.L, impa1.S, inpp4a.L, inpp4a.S, ints11.L, jkamp.L, jkamp.S, kcnma1.L, kdm5b.L, kdm5b.S, kics2.L, kics2.S, kptn.L, lingo1.L, lingo1.S, lins1.L, lman2l.L, lman2l.S, lsm1.L,
lsm1.S, man1b1.L, mboat7.L, med23.L, mettl23.S, mettl5.L, naa20.S, nav3.L, nav3.S, ndst1.L, ndst1.S, nsun2.S, nsun6.L, pan2.L, pan2.S, pgap3.L, pgbd5.L, pgbd5.S, pidd1.L, pigo.L, pigv.S, pigw.S, pigy.L, prss12.L, psmc1.L,
psmc1.S, pus7.L, rbl2.L, rbsn.L, rbsn.S, rps6kc1.L, rps6kc1.S, rsrc1.L, rsrc1.S, rusc2.L, rusc2.S, sars1.L, sars1.S, slc1a4.L, slc6a17.S, snx27.L, snx27.S, spout1.L, st3gal3.S, taf13.L, taf13.S, taf2.L, taf2.S, tbcd.L, tbcd.S,
tbck.L, tecr.L, tecr.S, tiam1.L, tiam1.S, tmx2.S, tnik.L, tnik.S, trappc12.L, trappc12.S, trappc6b.L, trappc6b.S, trappc9.L, trmt1.L, trmt1.S, tti2.L, tusc3.L, tusc3.S, ufc1.L, ufc1.S, unc13a.L, unc13a.S, vars1.L, vars1.S, wars2.L,
wars2.S, washc4.L, washc4.S, zbtb11.L, zbtb11.S, zc3h14.L, zc3h14.S

Identifier: DOID:0060308
Synonyms: autosomal recessive mental retardation; autosomal recessive non-syndromic intellectual disability; autosomal recessive non-syndromic mental retardation
Parent terms: is a autosomal recessive disease; is a intellectual disability
Child terms with annotated genes: neurodevelopmental disorder with microcephaly, absent speech, and hypotonia (2); neurodevelopmental disorder with seizures and impaired intellectual and language development (2); neurodevelopmental disorder with parkinsonism or other movement abnormalities (1); Damseh-Danson neurodevelopmental disorder (2); neurodevelopmental disorder with microcephaly, epilepsy, and brain atrophy (2); infantile hypotonia with psychomotor retardation and characteristic facies-3 (1); autosomal recessive intellectual developmental disorder 82 (1); autosomal recessive intellectual developmental disorder 83 (2); Brunet-Wagner neurodevelopmental syndrome (1); Kariminejad neurodevelopmental syndrome (2); neurodevelopmental disorder with hypotonia, epilepsy, and absent speech (2); neurodevelopmental disorder with spasticity and poor growth (2); early onset progressive encephalopathy with brain atrophy and thin corpus callosum (2); hyperphosphatasia with impaired intellectual development syndrome (5); neurodevelopmental disorder with cerebellar atrophy and motor dysfunction (1); neurodevelopmental disorder with language delay and seizures (2); spastic tetraplegia, thin corpus callosum, and progressive microcephaly (1); neurodevelopmental disorder with spastic paraplegia and microcephaly (2); neurodevelopmental disorder with seizures, hypotonia, and variable spasticity (2); neurodevelopmental disorder with spasticity, thin corpus callosum, and decreased brain white matter (2); developmental delay with variable cardiac and renal congenital anomalies and dysmorphic facies (2); Al Kaissi syndrome (1); autosomal recessive neurodevelopmental disorder with or without hyperkinetic movements and seizures (2); cerebellar atrophy, developmental delay, and seizures (1); cerebellar atrophy with seizures and variable developmental delay (2); early-onset progressive encephalopathy with brain atrophy and spasticity (2); mitochondrial neurodevelopmental disorder with abnormal movements and lactic acidosis, with or without seizures (2); neurodevelopmental disorder with microcephaly, ataxia, and seizures (2); neurodevelopmental disorder with microcephaly, seizures, and cortical atrophy (2); Dursun-Ozgul neurodevelopmental syndrome (2); FICUS syndrome (2); Li-Takada-Miyake syndrome (2); neurodevelopmental disorder with dysmorphic facies, brain anomalies, and seizures (1); neurodevelopmental disorder with growth impairment, quadriparesis, and poor or absent speech (2); neurodevelopmental disorder with poor growth, seizures, and brain abnormalities (1); neurodevelopmental disorder with poor or absent speech, dysmorphic facies, and behavioral abnormalities (2); neurodevelopmental disorder with progressive spasticity and brain abnormalities (1); neurodevelopmental disorder with seizures, spastic tetraparesis, and vision impairment (2); neurodevelopmental disorder with thin corpus callosum, hypotonia, and absent language (2); neurodevelopmental disorder with white matter abnormalities and gait disturbance (2); neurodevelopmental disorder with microcephaly, cortical malformations, and spasticity (1); autosomal recessive intellectual developmental disorder 61 (2); autosomal recessive intellectual developmental disorder 72 (1); Rafiq syndrome (1); autosomal recessive intellectual developmental disorder 13 (1); autosomal recessive intellectual developmental disorder 1 (1); autosomal recessive intellectual developmental disorder 2 (2); autosomal recessive intellectual developmental disorder 3 (1); autosomal recessive intellectual developmental disorder 12 (1); autosomal recessive intellectual developmental disorder 5 (1); autosomal recessive intellectual developmental disorder 6 (2); autosomal recessive intellectual developmental disorder 7 (2); autosomal recessive intellectual developmental disorder 14 (2); autosomal recessive intellectual developmental disorder 18 (1); autosomal recessive intellectual developmental disorder 27 (1); autosomal recessive intellectual developmental disorder 37 (2); autosomal recessive intellectual developmental disorder 38 (2); autosomal recessive intellectual developmental disorder 39 (1); autosomal recessive intellectual developmental disorder 40 (2); autosomal recessive intellectual developmental disorder 41 (1)
